TG(15:0/20:2n6/18:2(9Z,12Z))
Homo sapiens, Harmonizome dataset HMDB Metabolites of Enzymes

Link: http://www.hmdb.ca/metabolites/HMDB43467
Set type: metabolite
Association: protein-metabolite associations by manual literature curation
Measurement: association by literature curation

Genes (34):
APOA1, APOA5, APOC3, CPT1A, MOGAT1, CEL, PNPLA4, LIPG, MTTP, PNLIP, CPT1B, PLB1, APOE, MOGAT2, PNPLA3, CD36, APOB, CETP, LIPF, PNLIPRP1, LIPC, LIPE, LPL, P4HB, PNLIPRP2,
CES1, CPT2, APOA4, DGAT2, MOGAT3, DGAT1, SLC27A1, LIPA, MGLL
